Organism: Homo sapiens
Source: MSigDB 2026.2.Hs, GO molecular function

Members (9):
CXCR5, GPR35, CXCR1, CXCR3, CXCR6, CXCR2, CXCR4, GPR25, ACKR3

Gene set: GOMF_C_X_C_CHEMOKINE_RECEPTOR_ACTIVITY
C-X-C chemokine receptor activity
Exact source: GO:0016494
